Structure: talus pre-cartilage condensation
Species: Mus musculus
Database: Alliance of Genome Resources curated wild-type expression
Identifier: EMAPA:17738
Parent terms: is a foot pre-cartilage condensation; part of future tarsus
Aspect: anatomical structure

Genes expressed here (1):
- Col2a1 (collagen, type II, alpha 1): (TS21, RNA in situ) PMID:12606286
